Organism: Rattus norvegicus
Source: Alliance of Genome Resources disease annotations
Evidence codes: IEA electronic annotation; IEP expression pattern; IMP mutant phenotype

Associated genes (20):
- Abcc8 (ATP binding cassette subfamily C member 8): implicated, IMP PMID:26010685
- Acsl3 (acyl-CoA synthetase long-chain family member 3): implicated via orthology, IEA based on ACSL3 (Hsa)
- Adra2b (adrenoceptor alpha 2B): implicated via orthology, IEA based on ADRA2B (Hsa)
- Ank2 (ankyrin 2): implicated via orthology, IEA based on ANK2 (Hsa)
- Apob (apolipoprotein B): marker via orthology, IEA based on APOB (Hsa)
- Atg7 (autophagy related 7): implicated, IMP PMID:26071643
- Ccl5 (C-C motif chemokine ligand 5): marker, IEP PMID:19756023
- Dynll1 (dynein light chain LC8-type 1): marker, IEP PMID:9522364
- Ep300 (EP300 lysine acetyltransferase): marker via orthology, IEA based on EP300 (Hsa)
- Gas5: marker, IEP PMID:30824348 | implicated, IMP PMID:30824348
- Il18 (interleukin 18): marker, IEP PMID:18679114
- Il6 (interleukin 6): marker via orthology, IEA based on IL6 (Hsa)
- Itgb3 (integrin subunit beta 3): implicated via orthology, IEA based on ITGB3 (Hsa)
- Itpr1 (inositol 1,4,5-trisphosphate receptor, type 1): marker, IEP PMID:21859719
- Kng1 (kininogen 1): implicated via orthology, IEA based on KNG1 (Hsa)
- Kng2l1 (kininogen 2-like 1): implicated via orthology, IEA based on KNG1 (Hsa)
- Mir23a (microRNA 23a): marker, IEP PMID:30824348
- Ppa2 (inorganic pyrophosphatase 2): implicated via orthology, IEA based on PPA2 (Hsa)
- Tnf (tumor necrosis factor): marker, IEP PMID:18679114
- Trpm4 (transient receptor potential cation channel, subfamily M, member 4): marker, IEP PMID:26010685

Disease: cardiac arrest
A congestive heart failure characterized by a sudden stop in effective blood circulation due to the failure of the heart to contract effectively or at all.
Identifier: DOID:0060319
Synonyms: Asystole; asystoles; Cardiopulmonary Arrest; circulatory arrest; heart arrest
Parent terms: is a congestive heart failure
